Organism: Rattus norvegicus
Source: Gene Ontology annotations
Aspect: biological process
Evidence codes: ISO sequence orthology

Genes annotated directly (3):
- Ret (ret proto-oncogene): acts upstream of or within, ISO
- Wnt4 (Wnt family member 4): acts upstream of or within, ISO
- Shank3 (SH3 and multiple ankyrin repeat domains 3): acts upstream of or within, ISO

Further genes annotated to more specific terms (149):
- Abl1 (ABL proto-oncogene 1, non-receptor tyrosine kinase)
- Abl2 (ABL proto-oncogene 2, non-receptor tyrosine kinase)
- Adm (adrenomedullin)
- Alx1 (ALX homeobox 1)
- Apaf1 (apoptotic peptidase activating factor 1)
- Arhgap35 (Rho GTPase activating protein 35)
- Arid1a (AT-rich interaction domain 1A)
- Bbs4 (Bardet-Biedl syndrome 4)
- Bcl10 (BCL10, immune signaling adaptor)
- Bmp4 (bone morphogenetic protein 4)
- Bmp5 (bone morphogenetic protein 5)
- Bmp7 (bone morphogenetic protein 7)
- Brd2 (bromodomain containing 2)
- Brpf1 (bromodomain and PHD finger containing, 1)
- Casp3 (caspase 3)
- Casp8 (caspase 8)
- Cc2d2a (coiled-coil and C2 domain containing 2A)
- Cdk20 (cyclin-dependent kinase 20)
- Cecr2 (CECR2, histone acetyl-lysine reader)
- Celsr1 (cadherin, EGF LAG seven-pass G-type receptor 1)
- Cfl1 (cofilin 1)
- Cited2 (Cbp/p300 interacting transactivator with ED-rich tail 2)
- Cobl (cordon-bleu WH2 repeat protein)
- Coq7 (coenzyme Q7, hydroxylase)
- Cthrc1 (collagen triple helix repeat containing 1)
- Ctnnb1 (catenin beta 1)
- Deaf1 (DEAF1 transcription factor)
- Dlc1 (DLC1 Rho GTPase activating protein)
- Dvl2 (dishevelled segment polarity protein 2)
- Enah (ENAH, actin regulator)
- Folr1 (folate receptor alpha)
- Fuz (fuzzy planar cell polarity protein)
- Fzd3 (frizzled class receptor 3)
- Fzd6 (frizzled class receptor 6)
- Gata3 (GATA binding protein 3)
- Gatad2a (GATA zinc finger domain containing 2A)
- Gdf7 (growth differentiation factor 7)
- Gdnf (glial cell derived neurotrophic factor)
- Glmn (glomulin, FKBP associated protein)
- Grem1 (gremlin 1, DAN family BMP antagonist)
- Grhl2 (grainyhead-like transcription factor 2)
- Grhl3 (grainyhead-like transcription factor 3)
- Hand1 (heart and neural crest derivatives expressed 1)
- Hectd1 (HECT domain E3 ubiquitin protein ligase 1)
- Hes5 (hes family bHLH transcription factor 5)
- Hif1a (hypoxia inducible factor 1 subunit alpha)
- Hnf1b (HNF1 homeobox B)
- Hs2st1 (heparan sulfate 2-O-sulfotransferase 1)
- Ift122 (intraflagellar transport 122)
- Ift172 (intraflagellar transport 172)
- Ift38 (intraflagellar transport 38)
- Ift52 (intraflagellar transport 52)
- Ift57 (intraflagellar transport 57)
- Ipmk (inositol polyphosphate multikinase)
- Irx1 (iroquois homeobox 1)
- Irx2 (iroquois homeobox 2)
- Irx3 (iroquois homeobox 3)
- Kat2a (lysine acetyltransferase 2A)
- Kdm2a (lysine demethylase 2A)
- Kdm2b (lysine demethylase 2B)
- Kdm6a (lysine demethylase 6A)
- Kif20b (kinesin family member 20B)
- Lhx2 (LIM homeobox 2)
- Lias (lipoic acid synthetase)
- Lmo4 (LIM domain only 4)
- Lrp2 (LDL receptor related protein 2)
- Lrp6 (LDL receptor related protein 6)
- Luzp1 (leucine zipper protein 1)
- Map3k7 (mitogen activated protein kinase kinase kinase 7)
- Med12 (mediator complex subunit 12)
- Mib1 (MIB E3 ubiquitin protein ligase 1)
- Mir216a (microRNA 216a)
- Mir216b (microRNA 216b)
- Mir217 (microRNA 217)
- Mks1 (MKS transition zone complex subunit 1)
- Mthfd1 (methylenetetrahydrofolate dehydrogenase, cyclohydrolase and formyltetrahydrofolate synthetase 1)
- Mthfd1-ps1 (methylenetetrahydrofolate dehydrogenase, cyclohydrolase and formyltetrahydrofolate synthetase 1, pseudogene 1)
- Mthfd1l (methylenetetrahydrofolate dehydrogenase (NADP+ dependent) 1-like)
- Mthfr (methylenetetrahydrofolate reductase)
- Nckap1 (NCK-associated protein 1)
- Nodal (nodal growth differentiation factor)
- Nog (noggin)
- Nup50 (nucleoporin 50)
- Opa1 (OPA1, mitochondrial dynamin like GTPase)
- Osr1 (odd-skipped related transcription factor 1)
- Ovol2 (ovo-like zinc finger 2)
- Pax2 (paired box 2)
- Pax3 (paired box 3)
- Pax8 (paired box 8)
- Pfn1 (profilin 1)
- Phactr4 (phosphatase and actin regulator 4)
- Plxnb2 (plexin B2)
- Prickle1 (prickle planar cell polarity protein 1)
- Prkaca (protein kinase cAMP-activated catalytic subunit alpha)
- Prkacb (protein kinase cAMP-activated catalytic subunit beta)
- Ptch1 (patched 1)
- Ptk7 (protein tyrosine kinase 7)
- Rab23 (RAB23, member RAS oncogene family)
- Rala (RAS like proto-oncogene A)
- Rara (retinoic acid receptor, alpha)
- Rarg (retinoic acid receptor, gamma)
- Rgma (repulsive guidance molecule BMP co-receptor a)
- Rock2 (Rho-associated coiled-coil containing protein kinase 2)
- Rps7 (ribosomal protein S7)
- Sall1 (spalt-like transcription factor 1)
- Sall4 (spalt-like transcription factor 4)
- Scrib (scribble planar cell polarity protein)
- Sdc4 (syndecan 4)
- Sema4c (semaphorin 4C)
- Setd2 (SET domain containing 2, histone lysine methyltransferase)
- Sfrp1 (secreted frizzled-related protein 1)
- Sfrp2 (secreted frizzled-related protein 2)
- Shh (sonic hedgehog signaling molecule)
- Shroom3 (shroom family member 3)
- Six1 (SIX homeobox 1)
- Ski (Ski proto-oncogene)
- Sox8 (SRY-box transcription factor 8)
- Sox9 (SRY-box transcription factor 9)
- Specc1l (sperm antigen with calponin homology and coiled-coil domains 1-like)
- Spint1 (serine peptidase inhibitor, Kunitz type 1)
- Spint2 (serine peptidase inhibitor, Kunitz type, 2)
- St14 (ST14 transmembrane serine protease matriptase)
- Stil (STIL, centriolar assembly protein)
- Stk3 (serine/threonine kinase 3)
- Stk4 (serine/threonine kinase 4)
- Sufu (SUFU negative regulator of hedgehog signaling)
- Tbxt (T-box transcription factor T)
- Tctn1 (tectonic family member 1)
- Tead2 (TEA domain transcription factor 2)
- Tfap2a (transcription factor AP-2 alpha)
- Tgfb1 (transforming growth factor, beta 1)
- Tgfb2 (transforming growth factor, beta 2)
- Tgif1 (TGFB-induced factor homeobox 1)
- Tmed2 (transmembrane p24 trafficking protein 2)
- Traf6 (TNF receptor associated factor 6)
- Trim71 (tripartite motif containing 71)
- Tsc1 (TSC complex subunit 1)
- Tsc2 (TSC complex subunit 2)
- Tulp3 (TUB like protein 3)
- Twist1 (twist family bHLH transcription factor 1)
- Vangl2 (VANGL planar cell polarity protein 2)
- Vasp (vasodilator-stimulated phosphoprotein)
- Wdr83 (WD repeat domain 83)
- Wnt5a (Wnt family member 5A)
- Wnt6 (Wnt family member 6)
- Wnt9b (Wnt family member 9B)
- Zeb2 (zinc finger E-box binding homeobox 2)
- Zic2 (Zic family zinc finger 2)
- Zic5 (Zic family zinc finger 5)

GO term: embryonic epithelial tube formation
The morphogenesis of an embryonic epithelium into a tube-shaped structure.
Identifier: GO:0001838
Parent terms: is a epithelial tube formation; part of morphogenesis of embryonic epithelium
Child terms with annotated genes: neural tube formation (128); embryonic heart tube formation (1); primary neural tube formation (115); nephron tubule formation (22)
